Gene list: 15757864-Table5b
Species: Homo sapiens
Database: Harmonizome dataset GeneSigDB Published Gene Signatures
Study: PMID:15757864
Link: http://genesigdb.org/genesigdb/signaturedetail.jsp?signatureId=15757864-Table5b
Set type: PubMedID
Association: gene-PubMedID associations by PubMedID of publication reporting gene signature
Measurement: association by data aggregation

Genes (42):
- ANXA2 (annexin A2)
- ANXA2P3 (annexin A2 pseudogene 3)
- ARL2 (ARF like GTPase 2)
- ATP5MG (ATP synthase membrane subunit g)
- BAD (BCL2 associated agonist of cell death)
- BANF1 (barrier to autointegration nuclear assembly factor 1)
- BAZ1A (bromodomain adjacent to zinc finger domain 1A)
- BPHL (biphenyl hydrolase like)
- BRMS1 (BRMS1 transcriptional repressor and anoikis regulator)
- BSCL2 (BSCL2 lipid droplet biogenesis associated, seipin)
- BTD (biotinidase)
- CD200 (CD200 molecule)
- CSNK1E (casein kinase 1 epsilon)
- DDOST (dolichyl-diphosphooligosaccharide--protein glycosyltransferase non-catalytic subunit)
- EEF1G (eukaryotic translation elongation factor 1 gamma)
- ENDOD1 (endonuclease domain containing 1)
- EXPH5 (exophilin 5)
- FADS1 (fatty acid desaturase 1)
- FAU (FAU ubiquitin like and ribosomal protein S30 fusion)
- FIBP (FGF1 intracellular binding protein)
- FKBP2 (FKBP prolyl isomerase 2)
- HMGN3 (high mobility group nucleosomal binding domain 3)
- MEN1 (menin 1)
- MRPL49 (mitochondrial ribosomal protein L49)
- NDUFS8 (NADH:ubiquinone oxidoreductase core subunit S8)
- NMT2 (N-myristoyltransferase 2)
- OXCT1 (3-oxoacid CoA-transferase 1)
- PLAAT3 (phospholipase A and acyltransferase 3)
- PLD3 (phospholipase D family member 3)
- POLR2G (RNA polymerase II subunit G)
- PPIE (peptidylprolyl isomerase E)
- PPP1CA (protein phosphatase 1 catalytic subunit alpha)
- PROS1 (protein S)
- RER1 (retention in endoplasmic reticulum sorting receptor 1)
- SCARB2 (scavenger receptor class B member 2)
- SGMS1 (sphingomyelin synthase 1)
- SORL1 (sortilin related receptor 1)
- TMED10 (transmembrane p24 trafficking protein 10)
- TSPAN4 (tetraspanin 4)
- TUBB4B (tubulin beta 4B class IVb)
- UBXN1 (UBX domain protein 1)
- VEGFB (vascular endothelial growth factor B)
